Organism: Homo sapiens
Source: miEAA, miRPathDB GO Molecular function mature

microRNAs (2):
hsa-miR-125a-5p, hsa-miR-491-5p

microRNA set: protein kinase B binding
